Organism: Candida tropicalis MYA-3404
Source: Gene Ontology annotations
Aspect: cellular component
Evidence codes: IEA electronic annotation

Genes annotated directly: part of, IEA (19):
CRM1, CTRG_01220, CTRG_01345, CTRG_02220, CTRG_03973, CTRG_04058, CTRG_04645, CTRG_04809, CTRG_04812, CTRG_04918, CTRG_05509, GLE1, KAP120, MLP1, MTR10, NMD5, NSP1, NUP49, NUP84

GO term: nuclear pore
A protein complex providing a discrete opening in the nuclear envelope of a eukaryotic cell, where the inner and outer nuclear membranes are joined.
Identifier: GO:0005643
Synonyms: NPC; nuclear pore complex; nucleopore
Parent terms: is a nuclear protein-containing complex; part of nuclear envelope
